NUB binding targets
Arabidopsis thaliana, Plant Cistrome DAP-seq (O'Malley et al. 2016)

Family: C2H2
Product: C2H2 and C2HC zinc fingers superfamily protein
GEO sample: GSM1925244
Assay: DAP-seq on native, methylated leaf genomic DNA
Peaks: 1808
Target rule: peak summit from 1,000 bp upstream to 200 bp downstream of the gene start

Genes with a peak near their start (336):
AT3G50350, AT4G10750, PHT4;1, AT3G30705, AT1G24040, AT1G32030, AT1G35181, MCT2, AT1G26520, AT5G15265, AT1G13670, AT5G56350, AT1G31875, UNE7, AT1G71280, BAS, AT1G64583, AT2G34040, AT1G63520, TSPO, AT5G53960, AT1G76840, AT5G37460, AT3G51370, AT2G33440,
GATA17, LEA7, AT1G79540, AT1G28660, PDS1, AT1G32763, AT2G01010, AT2G14878, AT1G52680, AT3G47150, IPK2a, AT1G10682, FBD1, AT1G04171, AT2G41840, AT5G52070, AT4G29710, QWRF4, AT1G71300, APD1, AT1G55030, AT5G11340, AT4G19645, MEF1, GH9B7,
PIPK10, LCR9, AT5G16950, AT2G01021, MIPS2, AT3G43829, AT4G25730, DAZ2, AT2G27240, EPR1, AT3G19940, AT1G30750, AT5G40460, AT1G20400, MRD1, AT1G63295, AT1G74570, AT1G14270, MIR416, AT3G62460, AT1G20405, U2A', AT5G51170, 4CL2, AT5G44720,
AT1G63480, CLE10, SEC5A, AT1G11770, NET1A, emb1688, AT1G28900, AT5G67150, HAT9, DGK1, LHCB4.3, DJ1A, AT2G04039, AT5G48750, AT1G68710, MIR395d, AT1G35180, LAG1, AT2G01023, D6PKL2, AT3G41762, AT1G28920, AT2G25780, MEKK3, AT3G54080,
PA200, AT5G41840, NAC024, AT2G22241, AT5G13780, AT5G37000, PS2, AT1G73600, MSH1, YUC1, NRPB1, AT2G34820, AT3G21680, RUS5, AT5G54067, AT1G06050, AT5G52620, AT2G04852, PM-ANT, AT1G28910, AT4G39840, AT5G67610, AT2G34370, AT1G26220, AT4G12540,
AT1G22550, AT4G20390, GATA2, CRLK1, PTB1, SRS5, ZFP4, AT5G63100, AT1G53340, PPa6, AT5G56420, MYB57, LAP5, EXO70H7, AT3G27330, AT1G60300, LTP6, EXT-like, BIG, AT4G38540, ROP2, AT5G10920, RIK, FTIP1, AT1G75880,
CYP71B6, AT5G11475, AT5G48220, AT1G43765, AT3G04200, AT1G62130, AT3G13340, GLYR1, AT4G22214, AT1G51350, AAO3, AT3G50880, AT2G01160, CRK30, AT2G45730, AT5G61140, AT4G20350, AT1G18290, RTFL11, AT3G60700, MIPS3, AT4G35810, AT5G24170, AT3G08980, AT4G26290,
AT1G36745, AT1G54230, AT3G53170, AT5G62570, ORA47, AT3G17430, AT1G23980, PRA1.B4, HEB1, CRT1, AT1G51570, AT2G35420, FAB1D, PIN3, PP2-B13, AT3G25030, AT2G37990, AT2G10940, ABIL2, AT3G41979, AT1G44830, NRP1, AT5G49760, HSFA9, AT1G62120,
AT1G17360, AT2G19550, AT1G74580, ATMRK1, AT5G06930, SRG3, AT3G62320, M10, VEP1, AT1G22320, AT3G08630, AT3G30222, AT3G45200, AT3G50810, AT1G08670, PMT2, CYP94B3, AT5G52975, NAT8, AT1G75510, AT1G50750, AT4G34975, GATA19, AT3G13335, CSLG2,
AT3G60340, AT5G51180, AT5G64910, PORA, AT3G04990, AT3G41761, AT3G30580, AT2G14520, AT2G37220, AT1G02190, AT1G63510, AT3G58030, PRPS20, AT2G36835, TAF15b, AT3G04150, AT1G16570, AT4G28330, AT1G64510, AT5G55610, AT1G53163, AT4G28020, AT2G29170, AT2G38480, AT5G60980,
AT3G14320, RPN12a, AT1G33270, AT1G74929, AT3G28650, AT5G53650, AT4G25330, MAA3, LUT2, AT3G26147, EMB1303, AT5G41109, EXO70B1, REV3, QWRF3, AT5G67290, AT5G16930, BGLU35, KUP3, AT1G70870, AT4G33120, AT4G23590, AT5G14130, AT4G08330, AT1G36050,
AT1G49390, AT5G12470, AT5G52880, AT5G25630, AT5G61240, MIR823, AT1G17200, PEX11D, AT2G29180, AT5G67490, AT4G18080, AT5G40540, AT1G60590, AO1, MIR825, AT3G51000, AT3G23171, CYP705A6, AT3G57580, scpl18, NET1C, SLD5, AT3G44700, AT3G41768, AT1G60095,
CLE9, AT4G05080, AT1G43005, AT1G69860, AT3G19500, AT1G04330, AT2G36770, AT4G28652, AT2G08986, AT2G34250, AT1G23910, BLH8, GDU4, NDPK2, AT4G22754, VSR2, AT4G34881, AT4G17740, GAMT1, AT1G51860, AT3G57940, AT1G76460, AT5G44705, AT2G18770, CCD1,
AT3G59320, AT5G44710, AT2G41950, AT1G70985, AT4G21170, AT2G01020, AT3G27340, AT2G17170, AT2G37960, AT3G24330, AT1G69480
